# T Cell Migration (GO:0072678)

Organism: Homo sapiens
Source: Enrichr library GO Biological Process 2026
Set type: genes annotated to a Gene Ontology biological process
Resource: http://www.geneontology.org/

Genes (23):
GNAI1 CCL3 DEFA4 ZAP70 PIK3CG GPR15LG GPR183 CD99 MYO1G MSN CCR6 GPR15 DEFA1 S1PR1 CXCL16 CXCL12 CCL20 CXCL10 SLC12A2 PIK3CD CCL26 CXCL11 XG
